# Colon_Mariadason03_420genes

Organism: Homo sapiens
Source: GeneSigDB
Tissue: Colon
Study organism: Human
Platform: Custom cDNA Array
Source paper: PMID 14695196, Table21

Table 2. Genes correlated with 5 uM 5-FU-induced apoptosis Basal gene expression ratios were correlated with 5 ?æM 5-FU-induced apoptosis across the panel of 30 colon carcinoma cell lines  and 420 significantly correlated genes identified. Values shown are the Pearsons correlation coefficient (Correl) between bas

Genes (310):
AAMP, ABCB1, ABCB5, AC010973.1, ACLY, ACTR6, ADA, ADAM10, ADAMTS6, ADHFE1, AGXT, AKAP13, AMPD3, ANAPC16, ANG, ANKRD27, ANKRD60, AP4E1, APC, APLP2, APTX, ARG2, ARHGAP5, ARHGEF12, ARID4B,
ARL3, ARL4C, ARL8B, ATAD3B, ATG13, ATP6V1A, ATP7B, BAD, BAK1, BCCIP, BMI1, BTAF1, C14orf119, C1orf21, CAD, CALR, CAND1, CAPN7, CCL16, CCL19, CCNDBP1, CCT4, CCT8, CDC16, CDC42BPA,
CENPF, CEP55, CEP83, CGA, CGRRF1, CHID1, CKAP4, CLIP2, CLOCK, CNBP, CNN3, CNPY2, COQ10B, CRTC3, CSE1L, CUL1, CUL3, CUL4A, DAPK1, DCBLD1, DDC, DDX5, DLAT, DNAJC2, DNAJC4,
DOK1, DR1, DYNC2I1, EAPP, ECI2, EDEM1, EGR3, EIF2S1, EIF2S3, EIF3M, EIF5, EMP2, EP400, EPAS1, EPHB4, EPHB6, EVI5, F2, FAM133A, FAT1, FBXO32, FNDC3B, FOLH1, FOXJ1, FOXO3,
FUBP1, GEMIN2, GGA3, GLRX, GLT8D1, GNAI3, GPAA1, GPAM, GPKOW, GREB1, GRTP1, GSPT2, GZF1, HAPSTR1, HDHD3, HEYL, HGF, HGSNAT, HIF1A, HIPK3, HNRNPH2, HNRNPH3, HNRNPR, HS3ST3B1, HSD11B2,
HSPA13, HSPA8, HSPB2, HTR2B, HYOU1, IDE, IDI2, IFNAR1, IL1A, ILF3, INO80, IREB2, IRX5, ITPR3, IYD, KAT5, KBTBD11, KBTBD2, KCMF1, KCNA5, KCTD3, KDM1A, KIDINS220, KNTC1, KPNA2,
KPNA6, LGALS2, LIFR, LINC03124, LIPA, LMAN1, LONP1, LPAR6, LSM5, LST1, LTF, LYAR, MAN2C1, MAPK13, MAPK14, MAPK1IP1L, MAT2B, MBIP, MBL2, MBOAT2, MFAP1, MIER1, MIMS1, MLH1, MOB3B,
MORC2, MORF4L2, MRPL42, MRPS7, MTFMT, MTHFD1, NAGA, NAP1L1, NCAPH, NEK3, NEK9, NEU1, NF1, NFYA, NNAT, NNT, NOMO3, NONO, NPM1, NSMCE3, NUCB2, NUCLEOLIN, NUP98, ORC3, P4HA2,
PAICS, PAPSS1, PARP9, PBRM1, PCLAF, PCNA, PCNX1, PCNX4, PDAP1, PDS5A, PDSS1, PHKB, PHLDA2, PI4KB, PITX2, PKD2, POLR3H, PPP1R10, PPP1R12A, PPP4R1, PRDX2, PRKDC, PSIP1, PSMC3, PTCD3,
PTPN2, PTPRJ, PWP2, RAB40B, RAB8B, RARG, RARRES2, RBM27, RBM4, RDX, RHBDD2, RNASE6, RND3, RNPEP, RPIA, RPL22, RTN3, SACS, SAR1B, SART3, SCARA3, SEC14L5, SEC23IP, SEC31A, SERPINB1,
SERPINB8, SFPQ, SHISAL1, SIRAL2, SLC11A2, SLC12A9, SLC16A10, SLC35D2, SLC7A5, SMARCAD1, SMIM7, SMTN, SPIN1, SPTLC1, STAR, STARD13, STRIP1, STS, SUMO3, SYCP1, TAF12, TBC1D16, TBCEL, TBL1XR1, TCN2,
TENT5B, TFE3, THBS1, THRB, TKT, TMLHE, TNPO1, TPP1, TPRN, TRAPPC1, TRDMT1, TRIM31, TRIM69, TRIP13, TSPAN5, TTC3, TTC5, TUBA3D, TUBB, UBE3A, UBFD1, UBR5, UGGT1, UGP2, UTS2B,
UXS1, VEZT, VPS39, ZC3H7A, ZDHHC21, ZFR, ZHX3, ZNF19, ZNF532, ZNG1E
